Organism: Drosophila melanogaster
Source: FlyEnrichr library GO Biological Process GeneRIF Predicted zscore
Set type: genes predicted for the term from their co-expression with genes already linked to it

Genes (41):
fj, B-H1, robo2, Fas3, N, ci, nkd, sinu, psq, tkv, CtBP, ptc, ec, ed, pk, Act5C, Src42A, Gli, Inx2, Tollo, trn, Eogt, shg, Wnt5, tara,
Inx3, Ada2a, ihog, Nrx-IV, Cirl, bowl, Cad99C, 18w, ft, sdk, Dlish, dlp, crb, disp, pod1, pzg

Gene list: negative regulation of epithelial cell proliferation (GO:0050680)
